Organism: Homo sapiens
Source: Enrichr library BioPlex 2017
Set type: proteins that physically interact with the named protein or belong to its complex
Resource: http://bioplex.hms.harvard.edu/

Genes (13):
- DNAJC7 (DnaJ heat shock protein family (Hsp40) member C7)
- TUBB (tubulin beta class I)
- HAVCR2 (hepatitis A virus cellular receptor 2)
- CDH5 (cadherin 5)
- GPR156 (G protein-coupled receptor 156)
- CRYL1 (crystallin lambda 1)
- TNFRSF19 (TNF receptor superfamily member 19)
- CHRM3 (cholinergic receptor muscarinic 3)
- SPC24 (SPC24 component of NDC80 kinetochore complex)
- CDK5RAP3 (CDK5 regulatory subunit associated protein 3)
- CCDC107 (coiled-coil domain containing 107)
- CACNG5 (calcium voltage-gated channel auxiliary subunit gamma 5)
- CDH8 (cadherin 8)

Gene set: PLD2
